WRKY75 binding targets (part 2 of 2)
Arabidopsis thaliana, Plant Cistrome DAP-seq (O'Malley et al. 2016)

Family: WRKY
Product: WRKY DNA-binding protein 75
GEO sample: GSM1925733
Assay: DAP-seq on PCR-amplified, unmethylated leaf genomic DNA
Peaks: 10424
Target rule: peak summit from 1,000 bp upstream to 200 bp downstream of the gene start

Genes with a peak near their start, continued:
AT4G11950, AT4G12010, AT4G12090, AT4G12360, AT4G12870, AT4G13110, AT4G13180, AT4G13500, AT4G13540, AT4G13550, AT4G13760, AT4G13790, AT4G14165, AT4G14280, AT4G14368, AT4G14370, AT4G14385, AT4G14390, AT4G14450, AT4G14615, AT4G14815, AT4G14819, AT4G14905, AT4G15053, AT4G15070,
AT4G15563, AT4G15670, AT4G15975, AT4G16050, AT4G16080, AT4G16090, AT4G16141, AT4G16162, AT4G16180, AT4G16190, AT4G16195, AT4G16235, AT4G16355, AT4G16400, AT4G16500, AT4G16510, AT4G16530, AT4G16563, AT4G16630, AT4G16650, AT4G16710, AT4G16835, AT4G16840, AT4G17215, AT4G17280,
AT4G17486, AT4G17590, AT4G17690, AT4G17700, AT4G17720, AT4G17910, AT4G17940, AT4G17950, AT4G17960, AT4G17998, AT4G18000, AT4G18205, AT4G18460, AT4G18465, AT4G18670, AT4G18810, AT4G18815, AT4G18840, AT4G18900, AT4G18940, AT4G18950, AT4G19220, AT4G19460, AT4G19645, AT4G19900,
AT4G19925, AT4G19970, AT4G20000, AT4G20100, AT4G20770, AT4G20820, AT4G20920, AT4G21110, AT4G21140, AT4G21170, AT4G21240, AT4G21700, AT4G21720, AT4G22285, AT4G22305, AT4G22310, AT4G22320, AT4G22470, AT4G22520, AT4G22530, AT4G22630, AT4G22640, AT4G22760, AT4G22840, AT4G22850,
AT4G22870, AT4G22960, AT4G22980, AT4G23330, AT4G23440, AT4G23460, AT4G23470, AT4G23510, AT4G23515, AT4G23520, AT4G23610, AT4G23720, AT4G23860, AT4G23895, AT4G23970, AT4G24026, AT4G24050, AT4G24090, AT4G24130, AT4G24160, AT4G24265, AT4G24290, AT4G24300, AT4G24310, AT4G24320,
AT4G24550, AT4G24780, AT4G24970, AT4G25160, AT4G25390, AT4G25580, AT4G25707, AT4G26040, AT4G26055, AT4G26380, AT4G26550, AT4G26770, AT4G26830, AT4G26880, AT4G27050, AT4G27120, AT4G27190, AT4G27300, AT4G27480, AT4G27620, AT4G27640, AT4G27654, AT4G27657, AT4G27740, AT4G27745,
AT4G27840, AT4G27852, AT4G27980, AT4G28150, AT4G28160, AT4G28162, AT4G28170, AT4G28380, AT4G28420, AT4G28440, AT4G28703, AT4G28706, AT4G28740, AT4G28780, AT4G29260, AT4G29490, AT4G29548, AT4G29550, AT4G29735, AT4G29990, AT4G30090, AT4G30150, AT4G30490, AT4G30640, AT4G30750,
AT4G30880, AT4G31000, AT4G31020, AT4G31130, AT4G31136, AT4G31150, AT4G31280, AT4G31320, AT4G31460, AT4G31650, AT4G31760, AT4G31875, AT4G31930, AT4G31985, AT4G32000, AT4G32060, AT4G32105, AT4G32360, AT4G32390, AT4G32680, AT4G32765, AT4G32870, AT4G33060, AT4G33100, AT4G33280,
AT4G33290, AT4G33420, AT4G33540, AT4G33590, AT4G33620, AT4G33730, AT4G33760, AT4G33820, AT4G33830, AT4G34035, AT4G34150, AT4G34180, AT4G34270, AT4G34280, AT4G34330, AT4G34420, AT4G34480, AT4G34500, AT4G34550, AT4G34780, AT4G34880, AT4G35110, AT4G35120, AT4G35360, AT4G35380,
AT4G35589, AT4G35720, AT4G35733, AT4G36390, AT4G36470, AT4G36500, AT4G36660, AT4G36700, AT4G36960, AT4G37030, AT4G37100, AT4G37180, AT4G37480, AT4G37550, AT4G37700, AT4G37710, AT4G38030, AT4G38040, AT4G38060, AT4G38480, AT4G38545, AT4G38550, AT4G38820, AT4G39230, AT4G39235,
AT4G39560, AT4G39570, AT4G39820, AT4G39830, AT4G39900, AT4G39952, AT4G40011, AT4G40020, AT4G40065, AT4G40070, AT5G01130, AT5G01440, AT5G01570, AT5G01732, AT5G01890, AT5G01970, AT5G01980, AT5G02360, AT5G02370, AT5G02420, AT5G02530, AT5G02615, AT5G02670, AT5G02680, AT5G03010,
AT5G03140, AT5G03320, AT5G03370, AT5G03380, AT5G03390, AT5G03905, AT5G04000, AT5G04730, AT5G04830, AT5G05050, AT5G05090, AT5G05230, AT5G05300, AT5G05310, AT5G05400, AT5G05430, AT5G05510, AT5G05640, AT5G05710, AT5G05965, AT5G06120, AT5G06125, AT5G06360, AT5G06470, AT5G06480,
AT5G06540, AT5G06560, AT5G06740, AT5G06990, AT5G07040, AT5G07315, AT5G07330, AT5G07360, AT5G07620, AT5G07650, AT5G07770, AT5G07940, AT5G08310, AT5G08450, AT5G08460, AT5G08480, AT5G08520, AT5G09300, AT5G09630, AT5G10130, AT5G10150, AT5G10310, AT5G10340, AT5G10455, AT5G10460,
AT5G10504, AT5G10530, AT5G10540, AT5G10560, AT5G10605, AT5G10660, AT5G10690, AT5G10695, AT5G10740, AT5G10820, AT5G10830, AT5G10880, AT5G10890, AT5G11070, AT5G11080, AT5G11090, AT5G11130, AT5G11140, AT5G11250, AT5G11325, AT5G11360, AT5G11370, AT5G11620, AT5G11880, AT5G11930,
AT5G11970, AT5G12060, AT5G12110, AT5G12120, AT5G12300, AT5G12340, AT5G12420, AT5G13400, AT5G13470, AT5G13620, AT5G13890, AT5G13940, AT5G13950, AT5G13970, AT5G13980, AT5G14020, AT5G14030, AT5G14105, AT5G14260, AT5G14410, AT5G14700, AT5G14710, AT5G14980, AT5G15030, AT5G15550,
AT5G15870, AT5G15880, AT5G16110, AT5G16170, AT5G16375, AT5G16470, AT5G16700, AT5G16800, AT5G16870, AT5G16880, AT5G16940, AT5G16980, AT5G17110, AT5G17165, AT5G17262, AT5G17570, AT5G17680, AT5G17970, AT5G18160, AT5G18210, AT5G18360, AT5G18370, AT5G18500, AT5G18590, AT5G18630,
AT5G18661, AT5G19172, AT5G19221, AT5G19230, AT5G19390, AT5G19700, AT5G20030, AT5G20060, AT5G20580, AT5G20660, AT5G22270, AT5G22560, AT5G22680, AT5G22690, AT5G22788, AT5G23340, AT5G23405, AT5G23510, AT5G23520, AT5G23900, AT5G23903, AT5G23989, AT5G24040, AT5G24170, AT5G24240,
AT5G24250, AT5G24316, AT5G24610, AT5G24940, AT5G25050, AT5G25260, AT5G25320, AT5G25422, AT5G25440, AT5G25450, AT5G25770, AT5G25820, AT5G25860, AT5G25870, AT5G25930, AT5G25970, AT5G26050, AT5G26180, AT5G26673, AT5G26830, AT5G27010, AT5G27020, AT5G27490, AT5G27495, AT5G28000,
AT5G28052, AT5G28295, AT5G28420, AT5G28550, AT5G28630, AT5G28660, AT5G28823, AT5G28830, AT5G29054, AT5G32440, AT5G32450, AT5G34829, AT5G35200, AT5G35450, AT5G35526, AT5G35560, AT5G35732, AT5G35740, AT5G36925, AT5G36930, AT5G37030, AT5G37210, AT5G37980, AT5G38210, AT5G38212,
AT5G38250, AT5G38270, AT5G38400, AT5G38440, AT5G38600, AT5G38610, AT5G38900, AT5G38905, AT5G38910, AT5G38990, AT5G39020, AT5G39090, AT5G39365, AT5G39370, AT5G39580, AT5G39581, AT5G39770, AT5G40080, AT5G40090, AT5G40100, AT5G40510, AT5G40590, AT5G40595, AT5G40680, AT5G40690,
AT5G40855, AT5G40860, AT5G40980, AT5G40981, AT5G41071, AT5G41100, AT5G41170, AT5G41550, AT5G41660, AT5G41670, AT5G41675, AT5G41680, AT5G41740, AT5G41750, AT5G41810, AT5G41860, AT5G41920, AT5G42010, AT5G42310, AT5G42330, AT5G42420, AT5G42440, AT5G42740, AT5G42785, AT5G42830,
AT5G43175, AT5G43211, AT5G43230, AT5G43260, AT5G43401, AT5G44065, AT5G44090, AT5G44230, AT5G44375, AT5G44380, AT5G44400, AT5G44470, AT5G44550, AT5G44568, AT5G44575, AT5G44585, AT5G44590, AT5G44600, AT5G44660, AT5G44730, AT5G44910, AT5G44920, AT5G44970, AT5G44990, AT5G45000,
AT5G45060, AT5G45440, AT5G45660, AT5G45760, AT5G45780, AT5G46010, AT5G46070, AT5G46325, AT5G46780, AT5G46871, AT5G46910, AT5G46950, AT5G46960, AT5G47290, AT5G47300, AT5G47600, AT5G47700, AT5G47710, AT5G47730, AT5G47740, AT5G47790, AT5G47860, AT5G47980, AT5G48175, AT5G48440,
AT5G48540, AT5G48605, AT5G48657, AT5G48675, AT5G48770, AT5G48780, AT5G49000, AT5G49525, AT5G49555, AT5G49680, AT5G49920, AT5G49945, AT5G50000, AT5G50220, AT5G50880, AT5G50890, AT5G50930, AT5G51160, AT5G51180, AT5G51260, AT5G51270, AT5G51280, AT5G51300, AT5G51380, AT5G51410,
AT5G51470, AT5G51570, AT5G51590, AT5G51620, AT5G51680, AT5G51730, AT5G51790, AT5G51800, AT5G52140, AT5G52530, AT5G52800, AT5G52810, AT5G52930, AT5G53030, AT5G53070, AT5G53080, AT5G53110, AT5G53486, AT5G53742, AT5G53910, AT5G53940, AT5G53990, AT5G54062, AT5G54170, AT5G54220,
AT5G54240, AT5G54620, AT5G54720, AT5G54760, AT5G54850, AT5G54855, AT5G54860, AT5G55055, AT5G55056, AT5G55060, AT5G55100, AT5G55131, AT5G55132, AT5G55150, AT5G55350, AT5G55440, AT5G55460, AT5G55600, AT5G55610, AT5G56350, AT5G56452, AT5G56480, AT5G56570, AT5G57040, AT5G57230,
AT5G57400, AT5G57535, AT5G57747, AT5G57750, AT5G57760, AT5G57820, AT5G58330, AT5G58340, AT5G58375, AT5G58412, AT5G58595, AT5G58610, AT5G58720, AT5G58740, AT5G58750, AT5G58784, AT5G58787, AT5G58800, AT5G59170, AT5G59190, AT5G59260, AT5G59270, AT5G59330, AT5G59350, AT5G59410,
AT5G59500, AT5G59650, AT5G59680, AT5G59700, AT5G59770, AT5G59990, AT5G60000, AT5G60010, AT5G60250, AT5G60310, AT5G60320, AT5G60350, AT5G60390, AT5G60530, AT5G60615, AT5G60710, AT5G60750, AT5G61260, AT5G61470, AT5G61560, AT5G61680, AT5G62110, AT5G62200, AT5G62260, AT5G62420,
AT5G62440, AT5G62460, AT5G62510, AT5G62560, AT5G62620, AT5G62650, AT5G62660, AT5G62770, AT5G62865, AT5G62910, AT5G62930, AT5G63080, AT5G63085, AT5G63168, AT5G63180, AT5G63195, AT5G63200, AT5G63490, AT5G63500, AT5G63830, AT5G63900, AT5G64100, AT5G64180, AT5G64540, AT5G64541,
AT5G64590, AT5G64710, AT5G64830, AT5G64850, AT5G65166, AT5G65180, AT5G65220, AT5G65490, AT5G65495, AT5G65500, AT5G65580, AT5G65920, AT5G65980, AT5G66240, AT5G66270, AT5G66390, AT5G66480, AT5G66490, AT5G66600, AT5G66790, AT5G66860, AT5G66900, AT5G66910, AT5G66950, AT5G67150,
AT5G67220, AT5G67350, AT5G67410, AT5G67610, AT5G67630, AT5MAT, ATAUX2-11, ATB' GAMMA, ATCRT1, ATCS, ATE1, ATECP31, ATERDJ2B, ATG2, ATG8G, ATHAL3B, ATI2, ATL15, ATL6, ATMND1, ATMYC1, ATP-PRT2, ATPMEPCRC, ATPQ, ATR1,
ATR2, ATRBP45C, ATS2, ATSAC1B, ATSTE14B, ATSYTF, AUG1, AXR4, AZG1, BAK1, BAM7, BAP2, BBX8, BCA6, BETAG4, BG1, BGAL17, BGLU27, BGLU44, BHLH92, BIA1, BIK1, BIN2, BIO1, BIP2,
BIR1, BLH11, BME3, BOB1, BPC3, BPEp, BPM5, BPS1, BRK1, BRM, BSK5, BSK7, BSL1, BSU1, BUB3.1, BXL3, BZIP17, bZIP2, BZIP60, CAD1, CAD6, CAF1b, CAM2, CAM3, CAM9,
Cand6, CARA, CARB, CAX5, CB5-C, CB5-E, CB5LP, CBL6, CBL7, CBP60G, CCB4, CCP3, CCR1, CCR4, CCS52A2, CCX4, CDPMEK, CEF, CER2, CER7, CERK1, CHI, CHIA, ChiC, CHR17,
CHX16, CHX20, CHX26, CHX27, CHX6A, CHX9, CID10, CINV2, CIPK13, CIPK21, CIPK8, CK1, CKB3, ckl4, CLE1, CLE17, CLE41, CLE43, CLE6, CLPP5, CLPP6, CLPR1, CLT1, CLV1, CM2,
CNBT1, CNGC11, CNGC17, CNGC3, CNI1, CNX5, COBL5, COBL7, COG0212, COPT5, COV1, COX10, CPB, CPC, CPK23, CPK30, CPK6, CRCK1, CRCK3, CRK10, CRK11, CRK13, CRK14, CRK15, CRK18,
CRK19, CRK2, CRK23, CRK24, CRK25, CRK26, CRK31, CRK32, CRK34, CRK36, CRK37, CRK38, CRK5, CRK6, CRL2, CRR22, CSLA14, CSLB01, CSLC5, CSLD5, CSN5A, CSN5B, CSN6B, CTEXP, CXE13,
CXE20, CYCA2;3, CYCB1;5, CYCB2;2, CYCB2;4, CYP59, CYP704A1, CYP704A2, CYP705A12, CYP705A13, CYP705A20, CYP705A22, CYP705A27, CYP705A28, CYP705A33, CYP705A4, CYP705A5, CYP705A6, CYP705A8, CYP705A9, CYP718, CYP71A14, CYP71A26, CYP71B14, CYP71B2,
CYP71B23, CYP71B24, CYP71B34, CYP71B7, CYP71B8, CYP721A1, CYP72A8, CYP76C4, CYP76C7, CYP77A6, CYP78A8, CYP81D3, CYP81D7, CYP81D8, CYP81K1, CYP81K2, CYP82C2, CYP82C3, CYP82C4, CYP83B1, CYP86A2, CYP86A4, CYP96A15, CYSD1, CYT1,
D-CDES, D2HGDH, DABB1, DAF1, DAN1, DAR6, DAW1, DBR1, DCAF1, DCL1, DCP5, DDB1B, DDI1, DEG10, DEG2, DG1, DHAR1, DHAR3, DIN11, DIN2, DL1C, DL3, DLAH, DOF2, DOF4.7,
DOT4, DPB, DPL1, DRB5, DREB2C, DRIP1, DRT101, DUF4, DUF6, DUR3, DWF4, DWF5, EBS1, EC1.4, ECA2, ECHIA, EDA21, EDA3, EDA39, EDA8, EDA9, EDS5, EER4, EFR, EHD2,
EIF3G1, EIF4B1, eIFiso4G1, ELF4, ELF4-L4, ELF5A-3, EM1, emb1027, EMB1290, EMB1444, emb1513, EMB2024, emb2738, emb2739, EMB2744, emb2746, EMB2763, EMB2766, EMB2768, EMB2785, EMB2788, EMB3123, EMB3127, EMB3129, EMB3137,
EMB3147, EML1, ENGase85A, ENODL6, ENODL9, ENP, EP1, EP3, EPC1, EPF1, ERCC1, ERD1, ERD5, ERF1-3, ERF14, ERF53, ERO1, ERO2, ERS, ESP, ETFQO, ETG1, EXLA3, EXO70B2, EXO70C2,
EXO70F1, EXO70H1, EXO70H2, EXO70H4, EXO70H7, EXPA23, FAH1, FBA8, FBH1, FBW2, FCLY, FdC1, FDM1, FEZ, FH19, FH4, FH8, FKBP15-2, FLA14, FLS4, FLU, FMO GS-OX1, FQR1, FRD3, FRK1,
FRL1, FRO3, FRS4, FRU, FUS3, FUT10, FUT12, FUT4, FUT5, FUT6, G-TMT, G18F, G3Pp3, G6PD4, GA2OX4, GAD4, GAMMA CA2, GAMMA CAL1, GAMMA-H2AX, GAPA-2, GATA16, GATA3, GAUT6, GAUT7, GB1,
GCL2, GCS1, GCT, GER1, GER2, GFAT, GGPS4, GGT1, GH3.17, GH3.3, GH3.9, GH9B16, GH9B17, GIL1, GL22, GLB1, GLB3, GLIP4, GLIP5, GLOX1, GLP5, GLR1.4, GLR2.1, GLR2.5, GLR3.3,
GLTP2, GLU2, GMD1, GONST4, GOS11, GPAT1, GPAT9, GPCR, GR-RBP6, GRF7, GRL, GRP14, GRP19, GRX480, GS2, GSA1, GSO1, GSTF6, GSTF7, GSTT3, GSTU22, GSTU3, GTF2H2, GTR1, GulLO4,
HA4, HA7, HAC4, HAC5, HAE, HAG2, HAM2, HAOX1, HAP6, HB-7, HB1, HB18, HB24, HB4, HBP5, HCEF1, HDA15, HDA7, HDG1, HEMA2, HEME1, hemf2, HEMG2, HINT4, HIPL2,
HIPP22, HIR2, HIT1, HKT1, HLECRK, HMA5, HMT-1, HO4, HR3, HR4, HRB1, HRS1, HSI2, HSL1, HSP17.6A, HVA22C, HVA22F, HXK2, HYD1, I-2, IAA14, IAA2, IAR4, IBM1, ICK3,
IDD1, IDL1, IDL3, IGMT1, IIL1, IKU2, ILL3, ILR2, IMPA-7, INT3, INT4, IOS1, iPGAM1, IPK2a, IPP2, IPT7, IPT9, iqd2, IQD24, IQD31, IRE1A, IRT1, IRX1, IRX14-L, ISI1,
ISPD, ISU1, IWS1, J3, JAZ1, KAC1, KAI2, KAT3, KCS17, KCS20, KCS21, KCS7, KDTA, KEA4, Kin3, KMS1, KPL, KTI1, KU80, KUP7, KUP9, La1, LAC10, LAC17, LAC5,
LACS3, LACS4, LAG13, LAP6, LBD1, LBD19, LBD26, LBD40, LBD5, LCAT3, LCD, LCD1, LCR12, LCR29, LCR38, LCR40, LCR43, LCR48, LCR60, LDOX, LEA, LEA14, LECRKA4.1, LECRKA4.3, LETM2,
LHCA2, LHCB3, LHT7, LHY, LigB, LIL3:1, LLG3, LOG3, LOG4, LOG5, LOH1, LOL2, LOV1, LOX1, LOX3, LPA1, LPPepsilon1, LpxD1, LSF1, LSM3A, LTP12, LUH, LUL3, LUL4, LUT2,
LYK4, LYK5, LYM2, LYM3, MAP1B, MAP65-2, MAP65-4, MAPKKK13, MAPKKK14, MC7, MEA, MEB2, MED10A, MED6, MEE32, MEE38, MEE39, MEE44, MEE47, MEF3, MEK1, MES13, MES14, MES15, MES4,
MGD1, MGH3, MGP1, MGT9, MIF3, MIM, MIPS3, MIR157c, MIR158a, MIR159b, MIR166d, MIR166e, MIR168b, MIR169e, MIR169n, MIR173, MIR319a, MIR399a, MIR399f, MIR407, MIR416, MIR447a, MIR773a, MIR778, MIR779,
MIR780, MIR825, MIR829, MIR845a, MIR860, MIR870, MKK2, MKS1, MLO10, MLO12, MLO14, MLO15, MLO2, MLP328, MLP329, MLP34, MMD1, MMZ2, MORF4, MOT1, MPK15, MPK17, MPK2, MPK20, MPK6,
MRPL11, MS2, MSRA5, MSRB2, mtACP2, MTHFR1, MTK, MTM2, MTP11, MUB4, MUM2, MUR1, MUR4, MVD1, MYB10, MYB107, MYB108, MYB109, MYB11, MYB119, MYB120, MYB16, MYB2, MYB23, MYB3R-3,
MYB41, MYB4R1, MYB58, MYB6, MYB64, MYB94, NAC001, NAC005, NAC032, NAC044, NAC052, NAC094, NAC101, NAC102, NAI2, NAK, NAP, NAS2, NAXT1, NCS1, NdhM, NdhS, NDL2, NEK4, Nek7,
NF-YC8, NFU1, NGA1, NGA2, NHD2, NHO1, NiaP, NIP2;1, NIP3;1, NIP4;1, NIP4;2, NIP6;1, NKS1, NodGS, NOXY2, NP1, nPAP, NPC1, NPC3, NPL41, NPR1, NPR3, NPR4, NPY3, NRPB12,
NRPB2, NRPB3, NRPB5, NRPB8A, NS1, NSL1, NST-K1, NTMC2T4, NTRC, NUC-L1, NUC-L2, NUDT22, NUDT5, NUDT6, NUDT9, NUDX25, NYE1, OASA1, OASA2, OBE1, OCT6, OFP17, OFP8, OGG1, OLI2,
OPT6, OPT9, ORC2, ORP1A, ORP3C, ORP4A, OTP80, OTP86, OVA5, P4H5, PA200, PAB1, PAB2, PAKRP1, PANK2, PAP1, PAP9, PAPS3, PAT1, PBCP, PBL1, PC-MYB1, PCB2, PCS2, PDE149,
PDE312, PDE334, PDE337, PDF1.5, PDIL1-2, PDIL1-3, PDIL2-2, PDK, PDLP4, PDX2, PE11, pEARLI4, PEN2, PEN3, PEP7, PEPKR1, PER4, PER64, PERK9, PES2, PETC, PEX11A, PEX11D, PEX19-1, PGDH,
PGGT-I, PGIP1, PGR5-LIKE A, PGSIP4, PGSIP7, PH1, PHB3, PHO2, PHS1, PHT1;1, PHT1;2, PHT1;3, PHT1;9, PHT4;3, PHT4;6, PIP5K3, PIP5K9, PIRL1, PIRL2, PIRL6, PLA2-ALPHA, PLA2A, PLDBETA1, PLDGAMMA3, PLL2,
PLL3, PLL5, PLP5, PLR1, PME1, PME44, PMH2, PMT6, PnsL2, POLA2, Pol{lambda}, PP2-A15, PP2-A3, PP2-A7, PP2-B1, PP2-B2, PP2-B5, PP2-B6, PP2A-2, PP2C5, PP5.2, PPC1, PPI2, pPLAIIIbeta, PR4,
PRA1.A3, PRA1.G2, PRL, PROPEP2, PROPEP3, PROT2, PRP4, PRR2, PRX52, PSAD-2, PSBW, PSD1, PSD2, PSF1, PSF2, PSK1, PSK3, PSK6, PSRP3/1, PSY1R, PTAC15, PTAC3, PTI1-4, PUB14, PUB23,
PUB25, PUB43, PUM13, PUM23, PUM24, PUP14, PUP19, PUP8, PUX2, PWP2, PYD2, PYL3, PYL7, PYRB, QRT3, QSOX1, QWRF9, RAB7A, RABA1b, RABA1e, RABA5a, RABA5d, RABA6a, RABA6b, RABH1e,
RALFL18, RALFL22, RALFL30, RANBP1, RAP2.10, RAP2.7, RAP2.9, RAPTOR2, RAV2, RBL6, RBOHD, RCD1, RDH2, RDUF1, RECA1, REM1, REM22, RFO1, RGF1, RGLG2, RGTB2, RGXT2, RHD3, RHS19, RIN13,
RIN3, RIN4, RK1, RK3, RKD4, RKD5, RKP, RL1, RLK, RLK1, RLP12, RLP13, RLP15, RLP2, RLP20, RLP21, RLP30, RLP38, RLP4, RLP44, RLP46, RLP5, RLP7, RLP9, RNR1,
ROF1, ROPGEF4, ROPGEF6, ROT3, RPA, RPB5E, RPL16A, RPL24A, RPM1, RPS15, RPS2, RPS4, RPT2a, RPT6A, RR10, RRA3, RRP41L, RRS1, RSH4, RSW3, RTFL11, RTFL20, RTFL4, RTL1, RWA2,
SAE1A, SAE2, SAG20, SAG24, SAP10, SAUR21, SAUR63, SBT3.5, SCAR4, SCE1, SCL1, SCL13, SCN1, SCPL15, SCPL19, scpl23, scpl26, SCPL27, scpl29, scpl33, SCRL10, SCRL21, SCRL9, SD1-29, SD2-5,
SDH2-3, SDH7, SDN1, SDR5, SEC, SEC14, SEF, SEN2, SEP1, SERK5, SETH2, SGR9, SGT1A, SIB2, SIG2, SIGA, SIP1A, SIZ1, SK1, SKdZeta, SKIP1, SKIP16, sks4, sks9, SLAH2,
SLAH4, SLK3, SLP1, SLP2, SLY2, SMC6A, SmD3, SMP1, SMZ, SNAP33, SNL6, SNOR37-2, SnRK1.3, SNRK2.5, SOBIR1, SOFL1, SOG1, SOL1, SP1L3, SP1L4, SPHK1, SPHK2, SPI, SPL1, SPL12,
SPPA, SPPL4, SPS1F, SPT42, SQD1, SRF2, SRO5, SRS, SRS5, SS3, STN7, STOP1, STP1, STP4, STRS1, STT3A, SULTR1;2, SULTR3;2, SUMO1, SUMO3, SUVH4, SUVR1, SUVR2, SWEET2, SWI3A,
SWI3C, SYN1, SYP112, SYP121, SYP23, SYP42, SYTD, SZF1, TAF4B, TAF8, TAG1, TAP46, TAPX, TAS1B, TAS1C, TBL15, TBL27, TBL30, TBL5, TCP20, TEJ, TET13, TFIIS, TFL1, TH8,
THAS1, THH1, THO7, TI1, TMKL1, TOC34, TOP1BETA, TOP3A, TOPP2, TPL, TPP, TPPC, TPR1, TPR10, TPR15, TPS10, TRM3, TRX-M4, TRX2, TRX5, TRY, TSBtype2, TSD2, TT2, TT8,
TTA1, TTL4, TTR1, TWD1, U12, U2.2, U2.5, UBC33, UBC9, UBP11, UCC2, UCP3, UF3GT, UGT71C1, UGT71C5, UGT71D1, UGT72B3, UGT75B1, UGT76B1, UGT76C2, UGT84A1, UGT84A2, UGT84A4, UGT88A1, UKL2,
ULP1A, ULP1B, UMAMIT37, UPL1, UPS1, UPS3, URE, UREG, USP, UTR3, UTr7, UVH3, UVR8, UXS6, VAP27-1, VCL1, VIIIA, VIK, VIP5, VLN4, VMA10, VPS25, VPS26A, VPS28-1, VPS35C,
VPS45, VPS46.2, VRN5, VSR5, VSR6, VTC5, VTE1, WAKL10, WAKL2, WAKL4, WAKL5, WAKL6, WAVH2, WNK2, WNK3, WOX4, WRKY11, WRKY12, WRKY15, WRKY17, WRKY19, WRKY22, WRKY26, WRKY27, WRKY29,
WRKY30, WRKY33, WRKY35, WRKY40, WRKY42, WRKY45, WRKY47, WRKY50, WRKY55, WRKY58, WRKY7, WRKY72, WRKY8, WTF1, XBAT34, XDH1, XEG113, XIH, XLG2, XLG3, XRI1, XSP1, XT2, XTH12, XTR6,
YDA, YLS7, YLS8, YSL2, YSL3, YSL4, YSL7, YUC8, ZAC, ZAR1, ZAT11, ZCW7, ZF2, ZFHD1, ZFP5, ZIGA4, ZIP11, ZIP2, ZIP8, ZIP9, ZPR1, ZPR4, ZWI
